# oocyte/zygote/embryo maturation arrest 16

Organism: Rattus norvegicus
Source: Rat Genome Database disease ontology annotations
Evidence codes: ISO sequence orthology

An oocyte/zygote/embryo maturation arrest that is characterized by female infertility due to embryonic arrest at the 2- to 5-cell stage and that has material basis in homozygous or compound heterozygous mutation in the PADI6 gene on chromosome 1p36.13.

Genes annotated directly (1):
- Padi6 (peptidyl arginine deiminase 6): ISO from OMIM; ISO from ClinVar PMID:17587491

Identifier: DOID:0061318
Synonyms: OZEMA16; PADI6-related condition; preimplantation embryonic lethality 2; PREMBL2
Parent terms: is a autosomal recessive disease; is a oocyte/zygote/embryo maturation arrest; is a Embryo Loss; is a Female Infertility
